regulation of sodium ion transmembrane transporter activity (GO:2000649)
Danio rerio, FishEnrichr library GO Biological Process 2018

Set type: genes annotated to a Gene Ontology biological process

Genes (17):
- scn3b (sodium channel, voltage-gated, type III, beta)
- wnk2 (WNK lysine deficient protein kinase 2)
- si:dkey-262k9
- fxyd3 (FXYD domain containing ion transport regulator 3)
- si:ch211-139a5
- si:ch211-225p5
- ap1b1 (adaptor related protein complex 1 subunit beta 1)
- nedd4l (NEDD4 like E3 ubiquitin protein ligase)
- scn1bb (sodium channel, voltage-gated, type I, beta b)
- hecw2a (HECT, C2 and WW domain containing E3 ubiquitin protein ligase 2a)
- hecw2b (HECT, C2 and WW domain containing E3 ubiquitin protein ligase 2b)
- nedd4a (NEDD4 E3 ubiquitin protein ligase a)
- si:dkey-56f14
- scn1ba (sodium channel, voltage-gated, type I, beta a)
- hecw1b (HECT, C2 and WW domain containing E3 ubiquitin protein ligase 1b)
- fxyd6l (FXYD domain containing ion transport regulator 6 like)
- fxyd6 (FXYD domain containing ion transport regulator 6)
